# telencephalon (part 4 of 8)

Organism: Mus musculus
Source: Alliance of Genome Resources curated wild-type expression
Aspect: anatomical structure
Further genes annotated only to more specific terms: 4878

Genes expressed here, continued:
- Scd1: (TS22, RNA in situ) PMID:14681479
- H3f3a: (TS28, RT-PCR) PMID:26159997
- Fam114a2: (TS22, RNA in situ) PMID:14681479
- Igf2r: (TS15, knock-in reporter) PMID:9076684
- Ccdc184: (TS22, RNA in situ) PMID:29551912
- Kirrel3 (kirre like nephrin family adhesion molecule 3): (TS19, RNA in situ) PMID:15908127; (TS21, RNA in situ) PMID:15908127
- Tle2: (TS22, RNA in situ) PMID:14681479
- Bco1: (TS22, RNA in situ) PMID:14681479
- Ablim3: (TS23, RNA in situ) PMID:21267068
- Nos1: (TS19, immunohistochemistry) PMID:22262671; (TS21, immunohistochemistry) PMID:22262671; 3 more
- Epha1: (TS19, RNA in situ) PMID:16602821
- Rhoa: (TS28, western) PMID:21880919; (TS22, western) PMID:30177526
- Bicc1: (TS19, RNA in situ) PMID:16602821
- Zfp24: (TS23, RNA in situ) PMID:18096443; (TS17, RNA in situ) PMID:18096443; 5 more
- Asb4: (TS22, RNA in situ) PMID:14681479
- Pds5b: (TS22, RNA in situ) PMID:14681479
- Rrp8: (TS19, RNA in situ) PMID:16602821
- Rgs7 (regulator of G protein signaling 7): (TS23, RNA in situ) PMID:21267068
- Pex14: (TS22, RNA in situ) PMID:14681479
- Apc: (TS23, RNA in situ) PMID:21267068; (TS19, RNA in situ) PMID:16602821
- Ephb3: (TS20, RNA in situ) PMID:31351040; (TS21, RNA in situ) PMID:8947026
- AB041806: (TS19, RNA in situ) PMID:16602821
- Cyp4f13: (TS22, RNA in situ) PMID:14681479
- Dclk2: (TS22, RNA in situ) PMID:18075264; (TS22, RNA in situ) PMID:14681479
- Snca (synuclein, alpha): (TS28, immunohistochemistry) PMID:19744960; (TS19, RNA in situ) PMID:16602821; 5 more
- Col19a1: (TS28, RT-PCR) PMID:9202028
- H1f0: (TS28, western) PMID:28766996; (TS27, western) PMID:28766996
- Usp8 (ubiquitin specific peptidase 8): (TS24, immunohistochemistry) PMID:20633544; (TS17, immunohistochemistry) PMID:20633544
- Nsf: (TS26, western) PMID:37113766; (TS22, RNA in situ) PMID:14681479; 7 more
- Spock3: (TS19, RNA in situ) PMID:16602821
- Cln6: (TS19, RNA in situ) PMID:16602821
- Srgap2: (TS19, RNA in situ) PMID:16602821; (TS19, RNA in situ) PMID:19137586; 1 more
- Esr1: (TS22, RNA in situ) PMID:14681479; (TS19, RNA in situ) PMID:7592654
- Mtrr (5-methyltetrahydrofolate-homocysteine methyltransferase reductase): (TS15, knock-in reporter) PMID:17369066
- Phf14 (PHD finger protein 14): (TS17, RNA in situ) PMID:20059953; (TS15, RNA in situ) PMID:20059953; 1 more
- Bbs2: (TS19, RNA in situ) PMID:16602821
- Npr2: (TS22, RNA in situ) PMID:14681479
- Nxph1: (TS20, RNA in situ) PMID:34170322
- Scn9a: (TS28, knock-in reporter)
- Elavl1: (TS24, RT-PCR) PMID:21368052; (TS19, RNA in situ) PMID:16602821
- Kyat1: (TS22, RNA in situ) PMID:14681479
- B3galt5: (TS28, knock-in reporter)
- Penk-rs: (TS26, RNA in situ) PMID:11060228
- Mir1a-1: (TS28, RT-PCR) PMID:21718763; (TS24, RT-PCR) PMID:21718763; 1 more
- Abhd5 (abhydrolase domain containing 5): (TS19, RNA in situ) PMID:16602821
- Elmo2: (TS19, RNA in situ) PMID:16602821
- Cyth3: (TS24, RT-PCR) PMID:15142957
- Dusp9: (TS22, RNA in situ) PMID:14681479; (TS18, RNA in situ) PMID:11988087
- Foxn4: (TS19, RNA in situ) PMID:16602821
- Tmod3: (TS22, RNA in situ) PMID:14681479
- Nog: (TS20, RNA in situ) PMID:15147765; (TS15, RNA in situ) PMID:10409502; 4 more
- Lypd1: (TS23, RNA in situ) PMID:21267068
- Bdkrb2: (TS20, RNA in situ) PMID:23132855; (TS19, RNA in situ) PMID:23132855
- Hoxd10: (TS22, RNA in situ) PMID:14681479
- Ctcfl: (TS22, RNA in situ) PMID:14681479
- Slc12a9: (TS22, RNA in situ) PMID:14681479
- Pcdh7: (TS20, RNA in situ) PMID:31351040
- Vps26a: (TS23, RNA in situ) PMID:1638986
- Mir344c: (TS19, RNA in situ) PMID:27034842
- Or2y7: (TS19, RNA in situ) PMID:16602821
- Il10rb: (TS22, RNA in situ) PMID:14681479
- Sema4a: (TS19, RNA in situ) PMID:16602821
- Patz1: (TS22, RT-PCR) PMID:33898458; (TS17, RNA in situ) PMID:22886576; 6 more
- Adamts1: (TS22, RNA in situ) PMID:14681479
- Rest: (TS21, immunohistochemistry) PMID:21368052; (TS18, RT-PCR) PMID:21884984; 1 more
- Hcn1: (TS28, RT-PCR) PMID:34429357; (TS23, RT-PCR) PMID:34429357; 2 more
- Nnat: (TS20, immunohistochemistry) PMID:28038958; (TS28, RT-PCR) PMID:28038958; 3 more
- Nr2c1: (TS15, RT-PCR) PMID:26712358; (TS19, immunohistochemistry) PMID:26712358
- Calca: (TS25, RNA in situ) PMID:19062206
- Cxcr6: (TS19, RNA in situ) PMID:16602821
- Inmt: (TS22, RNA in situ) PMID:14681479
- Cxcr2: (TS21, immunohistochemistry) PMID:11444905
- Adgre1: (TS21, immunohistochemistry) PMID:28872671
- Abcg2: (TS21, RNA in situ) PMID:14651920; (TS25, RNA in situ) PMID:14651920; 1 more
- Sfswap: (TS19, RNA in situ) PMID:16602821
- Ntn1: (TS17, RNA in situ) PMID:10381568; (TS19, RNA in situ) PMID:16602821; 7 more
- Atg3: (TS19, RNA in situ) PMID:16602821
- Mycn: (TS15, RNA in situ) PMID:20059953; (TS23, knock-in reporter) PMID:24397388; 10 more
- Cacna2d4: (TS28, RT-PCR) PMID:20188150; (TS24, RT-PCR) PMID:20188150; 1 more
- Rack1: (TS26, RNA in situ) PMID:16414032; (TS25, RNA in situ) PMID:14651920; 6 more
- Mtmr1: (TS28, knock-in reporter); (TS22, RNA in situ) PMID:14681479
- Pdpn: (TS19, RNA in situ) PMID:16602821
- Akt2: (TS19, RNA in situ) PMID:16602821
- Hnrnpa3: (TS21, RNA in situ) PMID:15328020
- Uqcr11: (TS22, RNA in situ) PMID:14681479
- Lztr1: (TS26, RNA in situ) PMID:34222248; (TS22, RNA in situ) PMID:14681479
- Bcan: (TS22, RNA in situ) PMID:14681479
- Ndufa1: (TS22, RNA in situ) PMID:14681479
- Aldh6a1: (TS19, RNA in situ) PMID:16602821
- Dlx2: (TS17, immunohistochemistry) PMID:7965042; (TS17, immunohistochemistry) PMID:10516593; 59 more
- Fat4: (TS28, RT-PCR) PMID:16059920
- Macroh2a1: (TS22, RNA in situ) PMID:14681479; (TS19, RNA in situ) PMID:16602821
- Nup50: (TS28, western) PMID:10891500; (TS19, RNA in situ) PMID:16602821
- Birc5: (TS23, RNA in situ) PMID:9990045; (TS22, immunohistochemistry) PMID:9990045; 1 more
- Acad11: (TS19, RNA in situ) PMID:16602821
- Tnfsf10: (TS19, RNA in situ) PMID:16602821
- St6galnac4: (TS22, RNA in situ) PMID:14681479
- Hgh1: (TS19, RNA in situ) PMID:16602821
- Cadm1: (TS28, western) PMID:15862624; (TS24, western) PMID:15862624; 6 more
- Aff2: (TS19, RNA in situ) PMID:16602821; (TS17, RNA in situ) PMID:9467002; 2 more
- Ppp2ca: (TS22, RNA in situ) PMID:14681479
- Polr2a: (TS22, RNA in situ) PMID:14681479; (TS18, RNA in situ) PMID:21194568
- Slc18a2: (TS22, RNA in situ) PMID:14681479
- Kitl: (TS21, RNA in situ) PMID:1811937; (TS19, RNA in situ) PMID:7536655; 8 more
- Hspg2: (TS17, immunohistochemistry) PMID:12761845
- Ap2m1: (TS22, RNA in situ) PMID:14681479
- Vdac1: (TS19, RNA in situ) PMID:16602821
- Ubn2: (TS19, RNA in situ) PMID:16602821
- Arc: (TS19, RNA in situ) PMID:16602821
- Faim2: (TS28, RT-PCR); (TS28, knock-in reporter)
- Hspb8: (TS19, RNA in situ) PMID:22213583; (TS22, RNA in situ) PMID:14681479
- Onecut1: (TS17, RNA in situ) PMID:9441665
- Pls3: (TS23, RNA in situ) PMID:21862448
- Nkx3-2: (TS22, RNA in situ) PMID:14681479
- Cacna1b: (TS28, RT-PCR) PMID:20188150; (TS27, RT-PCR) PMID:20188150; 1 more
- Ucp3: (TS19, RT-PCR) PMID:28276603
- Chkb: (TS22, RNA in situ) PMID:14681479
- Gabrb2: (TS22, RNA in situ) PMID:14681479
- Cyp19a1: (TS19, RNA in situ) PMID:16602821
- Dtx1: (TS22, RNA in situ) PMID:14681479
- Gsta13: (TS22, RNA in situ) PMID:14681479
- Taf10: (TS17, RNA in situ) PMID:20059953
- Npy1r: (TS28, RNA in situ) PMID:9722158
- Ceacam14: (TS19, RNA in situ) PMID:16602821
- Mm2pr: (TS19, RNA in situ) PMID:16602821
- Slc16a6: (TS19, RNA in situ) PMID:16602821
- Dtnbp1: (TS24, western) PMID:19094965; (TS19, RNA in situ) PMID:16602821
- Tmed4: (TS19, RNA in situ) PMID:16602821
- Sox11: (TS22, RNA in situ) PMID:14681479; (TS26, RNA in situ) PMID:9632656; 3 more
- Dock7: (TS18, western) PMID:22842144; (TS17, immunohistochemistry) PMID:22842144; 2 more
- Neurog2: (TS22, RNA in situ) PMID:19050759; (TS22, RNA in situ) PMID:11003836; 31 more
- Tmem50b: (TS22, RNA in situ) PMID:14681479
- Atp6v1b2: (TS22, RNA in situ) PMID:14681479
- Mapk6: (TS22, RNA in situ) PMID:14681479
- Sema3c: (TS22, RNA in situ) PMID:14681479; (TS20, RNA in situ) PMID:31351040; 1 more
- Enpp1: (TS19, RNA in situ) PMID:16602821
- Plxnb1: (TS22, RNA in situ) PMID:14681479; (TS27, RNA in situ) PMID:14534257
- Uqcrc1: (TS22, RNA in situ) PMID:14681479
- Btg1: (TS19, RNA in situ) PMID:16602821
- Gmpr2: (TS22, RNA in situ) PMID:14681479
- Psmc3 (proteasome (prosome, macropain) 26S subunit, ATPase 3): (TS22, RNA in situ) PMID:14681479
- Lypd2: (TS19, RNA in situ) PMID:16602821
- Hap1: (TS17, RNA in situ) PMID:10713390; (TS25, immunohistochemistry) PMID:11971876; 1 more
- Cd5l: (TS19, RNA in situ) PMID:16602821
- Lhx3: (TS19, RNA in situ) PMID:16602821; (TS22, RNA in situ) PMID:14681479
- Ptger1: (TS28, RT-PCR)
- Syt1: (TS22, RNA in situ) PMID:14681479
- Dyrk1a: (TS23, RNA in situ) PMID:8975710; (TS21, RNA in situ) PMID:8975710; 1 more
- Unc5d: (TS21, RNA in situ) PMID:15328020; (TS17, RT-PCR) PMID:31317506
- Mir375: (TS26, RT-PCR) PMID:20584986; (TS25, RT-PCR) PMID:20584986; 4 more
- Edn3: (TS28, RT-PCR) PMID:10194519
- Prdm8: (TS22, RNA in situ) PMID:19050759; (TS23, RNA in situ) PMID:21267068
- Aurka: (TS16, RT-PCR) PMID:34746147
- Lmf1: (TS23, RT-PCR) PMID:25302068
- Cxcl5: (TS19, RNA in situ) PMID:16602821
- Nkx2-1: (TS17, RNA in situ) PMID:15618518; (TS17, RNA in situ) PMID:12397105; 42 more
- Aff1: (TS22, RNA in situ) PMID:14681479
- Ednra (endothelin receptor type A): (TS28, RT-PCR) PMID:10194519
- Ptpn5: (TS19, RNA in situ) PMID:16602821
- Mir34a: (TS27, RT-PCR) PMID:21718763; (TS24, RT-PCR) PMID:21718763; 1 more
- Foxd3: (TS22, RNA in situ) PMID:14681479
- S1pr2: (TS19, RNA in situ) PMID:16602821
- Ywhah: (TS22, RNA in situ) PMID:14681479; (TS19, RNA in situ) PMID:16602821
- Mir1a-2: (TS24, RT-PCR) PMID:21718763; (TS28, RT-PCR) PMID:21718763; 1 more
- Abcd4: (TS22, RNA in situ) PMID:14681479
- Crhr2: (TS19, RNA in situ) PMID:16602821
- Rwdd2b: (TS22, RNA in situ) PMID:10729227; (TS20, RNA in situ) PMID:10729227
- Tead2: (TS21, RNA in situ) PMID:39557142
- Acaa2: (TS22, RNA in situ) PMID:14681479
- Spcs1: (TS22, RNA in situ) PMID:14681479
- Gsto1 (glutathione S-transferase omega 1): (TS22, RNA in situ) PMID:14681479
- Cyp39a1: (TS22, RNA in situ) PMID:14681479
- Map3k7cl: (TS22, RNA in situ) PMID:14681479
- Flna: (TS22, western) PMID:25220605; (TS26, western) PMID:25220605; 1 more
- 1810015C11Rik: (TS19, RNA in situ) PMID:16602821
- Btbd8: (TS19, RNA in situ) PMID:16602821
- Fuca1: (TS22, RNA in situ) PMID:14681479
- Tle6: (TS23, RT-PCR) PMID:16314515
- Atp5f1b: (TS19, RNA in situ) PMID:16602821; (TS22, RNA in situ) PMID:14681479
- Sox1: (TS26, immunohistochemistry) PMID:11731457; (TS23, RNA in situ) PMID:19030180; 2 more
- Dhx36: (TS21, RNA in situ) PMID:15328020
- Ggt7 (gamma-glutamyltransferase 7): (TS22, RNA in situ) PMID:14681479
- Bcl7a: (TS23, RNA in situ) PMID:21267068
- Hsd3b6: (TS22, RNA in situ) PMID:14681479
- Prps2 (phosphoribosyl pyrophosphate synthetase 2): (TS19, RNA in situ) PMID:16602821
- S1pr5 (sphingosine-1-phosphate receptor 5): (TS19, RNA in situ) PMID:16602821
- Mir495: (TS22, RNA in situ) PMID:39664574; (TS20, RNA in situ) PMID:39664574; 2 more
- Aass: (TS22, RNA in situ) PMID:14681479
- Cdkn2c: (TS22, RNA in situ) PMID:14681479; (TS16, RT-PCR) PMID:34746147; 1 more
- Socs7: (TS20, RNA in situ) PMID:15494444
- Sin3a: (TS19, RNA in situ) PMID:16602821; (TS20, RNA in situ) PMID:21194568; 1 more
- Kiz: (TS23, RNA in situ) PMID:21267068; (TS19, RNA in situ) PMID:16602821
- Erdr1x: (TS19, RNA in situ) PMID:16602821
- Etf1: (TS19, RNA in situ) PMID:16602821
- Slitrk2: (TS19, RNA in situ) PMID:16602821
- Rapsn: (TS19, RNA in situ) PMID:16602821
- Chst2: (TS22, RNA in situ) PMID:14681479; (TS27, RNA in situ) PMID:14651920; 3 more
- Agpat5: (TS22, RNA in situ) PMID:14681479
- Stk10: (TS21, RNA in situ) PMID:8956278
- Dusp16: (TS22, RNA in situ) PMID:14681479; (TS19, RNA in situ) PMID:16602821
- Actc1: (TS22, RNA in situ) PMID:14681479; (TS19, RNA in situ) PMID:16602821
- Gli3: (TS22, RNA in situ) PMID:14681479; (TS15, RNA in situ) PMID:9584130; 20 more
- Ndufa10: (TS22, RNA in situ) PMID:14681479
- Zbtb20 (zinc finger and BTB domain containing 20): (TS22, RNA in situ) PMID:17953485; (TS22, RNA in situ) PMID:14681479; 4 more
- Ryr1: (TS26, RT-PCR) PMID:7832748; (TS22, RT-PCR) PMID:7832748; 2 more
- Cbln1: (TS28, RNA in situ) PMID:16930405; (TS19, RNA in situ) PMID:16602821
- Acvr1b: (TS19, RNA in situ) PMID:16602821; (TS20, RNA in situ) PMID:7577669
- Ddi1: (TS17, RNA in situ) PMID:29788202; (TS15, RNA in situ) PMID:29788202; 1 more
- Trim25: (TS22, RNA in situ) PMID:14681479; (TS19, RNA in situ) PMID:7592654
- Acaa1a: (TS22, RNA in situ) PMID:14681479
- Prelid2: (TS17, RNA in situ) PMID:19847657
- Fabp4: (TS19, RNA in situ) PMID:16602821
- Ccnd2 (cyclin D2): (TS22, immunohistochemistry) PMID:16627858; (TS27, RNA in situ) PMID:14651920; 7 more
- Tor1aip2: (TS22, RNA in situ) PMID:20623326
- Chrna3: (TS19, RNA in situ) PMID:16602821
- A730056I06Rik: (TS25, RNA in situ) PMID:14651920; (TS27, RNA in situ) PMID:14651920; 1 more
- Impa1: (TS22, RNA in situ) PMID:14681479
- Mettl2 (methyltransferase 2, methylcytidine): (TS19, RNA in situ) PMID:16602821
- Gng7: (TS19, RNA in situ) PMID:16602821
- Eif2b3: (TS19, RNA in situ) PMID:16602821
- Pitpnm2: (TS19, RNA in situ) PMID:16602821
- Yars1 (tyrosyl-tRNA synthetase 1): (TS22, RNA in situ) PMID:14681479
- Ttyh1: (TS19, immunohistochemistry) PMID:20568244; (TS22, RNA in situ) PMID:14681479; 1 more
- Polr2d: (TS22, RNA in situ) PMID:14681479
- Glce (glucuronyl C5-epimerase): (TS19, RNA in situ) PMID:16602821
- Fbxo38: (TS19, RNA in situ) PMID:16602821
- Ahcyl2: (TS22, RNA in situ) PMID:14681479
- Hcn4: (TS16, RNA in situ) PMID:14643687; (TS26, RT-PCR) PMID:34429357; 3 more
- Vsx2: (TS19, RNA in situ) PMID:16602821
- Zcchc12 (zinc finger, CCHC domain containing 12): (TS21, immunohistochemistry) PMID:18160706
- Scn1a: (TS21, RT-PCR) PMID:14973256
- Bdh1: (TS22, RNA in situ) PMID:14681479
- Fezf2: (TS28, knock-in reporter) PMID:23144223; (TS18, RNA in situ) PMID:10781957; 5 more
- Col27a1 (collagen, type XXVII, alpha 1): (TS28, RT-PCR) PMID:12714037
- Kndc1: (TS25, RNA in situ) PMID:16099729
- Ngef (neuronal guanine nucleotide exchange factor): (TS28, RNA in situ) PMID:12799088; (TS24, RT-PCR) PMID:15142957
- Nsdhl: (TS22, RNA in situ) PMID:14681479; (TS20, immunohistochemistry) PMID:21129721
- Sars2: (TS22, RNA in situ) PMID:14681479
- Tbx15: (TS17, RNA in situ) PMID:20059953; (TS15, RNA in situ) PMID:20059953; 1 more
- Runx1t1: (TS19, RNA in situ) PMID:19618476; (TS19, RNA in situ) PMID:20059953; 1 more
- Mthfsl: (TS22, RNA in situ) PMID:14681479
- Slc45a3: (TS22, RNA in situ) PMID:14681479
- Bhlhe22: (TS20, RNA in situ) PMID:34170322; (TS22, RNA in situ) PMID:14681479; 5 more
- Akap8l: (TS19, RNA in situ) PMID:16602821
- Hmgn2: (TS17, RNA in situ) PMID:20059953; (TS15, RNA in situ) PMID:20059953; 2 more
- Sorcs3: (TS20, RNA in situ) PMID:24715575
- Wnt7b: (TS24, RT-PCR) PMID:15142957; (TS22, RNA in situ) PMID:14681479; 10 more
- Washc3: (TS19, RNA in situ) PMID:16602821
- Ddo (D-aspartate oxidase): (TS23, RNA in situ) PMID:26961959
- Zer1: (TS19, RNA in situ) PMID:16602821
- Lhx5: (TS24, RNA in situ) PMID:20589911; (TS17, RNA in situ) PMID:15618518; 16 more
- Ldb2 (LIM domain binding 2): (TS23, RNA in situ) PMID:11165475; (TS20, RNA in situ) PMID:11165475
- Ring1: (TS26, RNA in situ) PMID:16786585; (TS21, RNA in situ) PMID:16786585
- Acsl4: (TS22, RNA in situ) PMID:14681479; (TS23, RNA in situ) PMID:21267068
- Fut4: (TS25, RT-PCR) PMID:12626397; (TS27, RT-PCR) PMID:12626397; 2 more
- Plcxd2: (TS22, RNA in situ) PMID:14681479
- Fkbp8: (TS28, western) PMID:25077969
- Cysltr1: (TS19, RNA in situ) PMID:16602821
- Nek7: (TS22, RNA in situ) PMID:14681479
- C5ar1: (TS17, RNA in situ) PMID:23420882
- Zfp516: (TS22, RNA in situ) PMID:14681479
- Camk2g: (TS22, RNA in situ) PMID:14681479; (TS19, RNA in situ) PMID:16602821
- Lamc3 (laminin gamma 3): (TS19, RNA in situ) PMID:16602821
- Apc2: (TS18, RNA in situ) PMID:15018807
- Pcx: (TS22, RNA in situ) PMID:14681479
- Lrp8 (low density lipoprotein receptor-related protein 8, apolipoprotein e receptor): (TS24, immunohistochemistry) PMID:12586425
- Khk: (TS19, RNA in situ) PMID:16602821
- 1810009A15Rik: (TS24, RT-PCR) PMID:15142957
- Dtymk: (TS22, RNA in situ) PMID:14681479
- Nrp1: (TS20, RNA in situ) PMID:8748368; (TS23, immunohistochemistry) PMID:8748368; 6 more
- H13: (TS22, RNA in situ) PMID:12972007; (TS21, RNA in situ) PMID:12972007; 1 more
- Zfp180: (TS19, RNA in situ) PMID:20059953
- Mir26a-2: (TS28, RT-PCR) PMID:21718763; (TS27, RT-PCR) PMID:21718763; 1 more
- Drd3: (TS19, RNA in situ) PMID:16602821; (TS17, RNA in situ) PMID:8601467
- Ncoa4: (TS19, RNA in situ) PMID:20059953
- Camkk2: (TS23, RNA in situ) PMID:21267068
- Acsl3: (TS22, RNA in situ) PMID:14681479
- Entpd1: (TS22, RNA in situ) PMID:14681479
- Tsc22d1: (TS22, RNA in situ) PMID:14681479; (TS19, RNA in situ) PMID:20059953
- Cln5: (TS19, RNA in situ) PMID:16602821; (TS23, RNA in situ) PMID:15207259
- Creb1: (TS21, western) PMID:27999124; (TS24, western) PMID:27999124; 1 more
- Hipk1: (TS19, RT-PCR) PMID:22095214
- Dgcr2: (TS19, RNA in situ) PMID:16602821; (TS15, RNA in situ) PMID:9107688
- Cpt1c: (TS19, RNA in situ) PMID:16602821; (TS22, RNA in situ) PMID:14681479
- Tmpo: (TS22, RNA in situ) PMID:14681479; (TS20, RNA in situ) PMID:21194568
- Efna4: (TS19, RNA in situ) PMID:16602821
- Strap: (TS17, RNA in situ) PMID:20059953; (TS15, RNA in situ) PMID:20059953
- Pak1: (TS22, RNA in situ) PMID:14681479; (TS20, immunohistochemistry) PMID:12950086; 3 more
- Slc16a3: (TS19, RNA in situ) PMID:16602821
- Ucp1: (TS19, RT-PCR) PMID:28276603
- Spata2: (TS19, RNA in situ) PMID:16602821
- Zfp788: (TS22, RNA in situ) PMID:14681479
- Ccnl2: (TS22, RNA in situ) PMID:14681479
- Acsbg1: (TS22, RNA in situ) PMID:14681479; (TS19, RNA in situ) PMID:16602821
- Atp6v0e: (TS22, RNA in situ) PMID:14681479
- Mecp2: (TS19, immunohistochemistry) PMID:11809720; (TS19, RNA in situ) PMID:16602821; 6 more
- Rdh13: (TS22, RNA in situ) PMID:14681479
- Prim2: (TS22, RNA in situ) PMID:14681479
- Sim1 (single-minded family bHLH transcription factor 1): (TS20, RNA in situ) PMID:8812055; (TS17, RNA in situ) PMID:8812055
- Hace1: (TS19, RNA in situ) PMID:16602821
- Xpo4: (TS19, RNA in situ) PMID:16602821
- Ppm1e: (TS19, RNA in situ) PMID:16602821
- Myt1: (TS19, RNA in situ) PMID:24214099; (TS20, RNA in situ) PMID:12351189; 4 more
- Cdh9: (TS22, RNA in situ) PMID:14681479
- Csnk1g3: (TS19, RNA in situ) PMID:16602821
- Casc3: (TS19, RNA in situ) PMID:27780844; (TS19, western) PMID:27780844
- Nectin3: (TS19, RNA in situ) PMID:16602821; (TS21, immunohistochemistry) PMID:12515806
- Rfc1: (TS17, RNA in situ) PMID:20059953; (TS19, RNA in situ) PMID:20059953; 1 more
- Pot1a (protection of telomeres 1A): (TS23, RNA in situ) PMID:21267068; (TS16, RT-PCR) PMID:28437249
- Man1a2: (TS19, RNA in situ) PMID:16602821; (TS22, RNA in situ) PMID:14681479
- Gls2 (glutaminase 2 (liver, mitochondrial)): (TS22, RNA in situ) PMID:14681479
- Dynlrb1: (TS22, RNA in situ) PMID:24165879; (TS19, RNA in situ) PMID:16602821
- Casp4: (TS21, RNase protection) PMID:10618441; (TS18, RNase protection) PMID:10618441; 3 more
- Mthfd1: (TS22, RNA in situ) PMID:14681479
- Elovl2: (TS22, RNA in situ) PMID:14681479
- Tubb6: (TS23, RNA in situ) PMID:21267068
- Ppp2r2d: (TS19, RNA in situ) PMID:16602821
- Tfap2a: (TS20, RNA in situ) PMID:14572467
- Pafah1b3: (TS26, RT-PCR) PMID:22522921; (TS27, RT-PCR) PMID:22522921; 8 more
- Eef1b2: (TS19, RNA in situ) PMID:16602821
- Epcip: (TS22, RNA in situ) PMID:14681479
- Lars1 (leucyl-tRNA synthetase 1): (TS22, RNA in situ) PMID:14681479
- Rab2b (RAB2B, member RAS oncogene family): (TS23, RNA in situ) PMID:21267068
- Ptdss2: (TS22, RNA in situ) PMID:14681479
- Haus6: (TS22, RNA in situ) PMID:14681479
- Cyp26b1: (TS22, RNA in situ) PMID:14681479
- Gpr50: (TS23, RT-PCR) PMID:22860215
- Kifc1: (TS22, RNA in situ) PMID:14681479
- Polr1c: (TS18, RNA in situ) PMID:21194568; (TS22, RNA in situ) PMID:14681479; 1 more
- E2f2: (TS16, RT-PCR) PMID:34746147
- Arl4c: (TS23, RNA in situ) PMID:21267068; (TS19, RNA in situ) PMID:16602821
- Mrpl58: (TS19, RNA in situ) PMID:16602821
- Hs3st3a1 (heparan sulfate (glucosamine) 3-O-sulfotransferase 3A1): (TS22, RNA in situ) PMID:14681479
- Ap3d1 (adaptor-related protein complex 3, delta 1 subunit): (TS19, RNA in situ) PMID:16602821
- Rims4: (TS19, RNA in situ) PMID:16602821
- Snap25: (TS22, western) PMID:37113766; (TS26, western) PMID:37113766; 6 more
- E2f7 (E2F transcription factor 7): (TS20, RNA in situ) PMID:21194568; (TS18, RNA in situ) PMID:21194568
- Mirlet7f-1: (TS19, RT-PCR) PMID:31653921
- Tacr1: (TS22, RNA in situ) PMID:14681479
- Mtmr7 (myotubularin related protein 7): (TS19, RNA in situ) PMID:16602821; (TS22, RNA in situ) PMID:14681479
- Fyn: (TS20, immunohistochemistry) PMID:8058305; (TS25, RNA in situ) PMID:14651920; 4 more
- Calb2: (TS22, immunohistochemistry) PMID:15331402; (TS19, RNA in situ) PMID:10479068; 5 more
- Pi4ka: (TS22, RNA in situ) PMID:14681479
- Htr5a: (TS19, RNA in situ) PMID:16602821
- Erg: (TS22, RNA in situ) PMID:14681479
- Foxp1: (TS24, RNA in situ) PMID:11358962
- Chdh: (TS22, RNA in situ) PMID:14681479
- Tsc22d4: (TS28, RNA in situ) PMID:15895388
- Xylt2: (TS22, RNA in situ) PMID:14681479
- Rspo4: (TS28, RNA in situ) PMID:37651925
- Psen1: (TS20, RNA in situ) PMID:22796216; (TS22, RT-PCR) PMID:11937492; 1 more
- AI606473: (TS22, RNA in situ) PMID:14681479
- Rps6ka1: (TS19, RNA in situ) PMID:16602821
- Sv2b: (TS22, RNA in situ) PMID:14681479; (TS28, immunohistochemistry) PMID:21862448; 1 more
- H2az1: (TS21, RNA in situ) PMID:14651920; (TS25, RNA in situ) PMID:14651920; 1 more
- Cdc42ep4: (TS19, RNA in situ) PMID:16602821
- Itgam: (TS21, immunohistochemistry) PMID:28872671; (TS16, RT-PCR) PMID:34746147
- Hey2: (TS20, RNA in situ) PMID:10415358
- Mfng: (TS15, RNA in situ) PMID:10675782; (TS22, RNA in situ) PMID:14681479; 2 more
- Gpt: (TS22, RNA in situ) PMID:14681479
- Thsd7a: (TS19, RNA in situ) PMID:16602821
- S1pr4: (TS19, RNA in situ) PMID:16602821
- Coxfa4: (TS22, RNA in situ) PMID:14681479; (TS22, RNA in situ) PMID:24165879
- Emx2: (TS24, immunohistochemistry) PMID:12209834; (TS16, RNA in situ) PMID:15618518; 46 more
- Cldn1: (TS19, RNA in situ) PMID:16602821
- Ccdc163: (TS19, RNA in situ) PMID:16602821
- Grm5: (TS19, RNA in situ) PMID:16602821
- Dll3: (TS20, RNA in situ) PMID:9876181; (TS22, RT-PCR) PMID:11937492
- Slc25a4: (TS19, knock-in reporter) PMID:9207786
- Pdhb: (TS22, RNA in situ) PMID:14681479
- Dgkq: (TS20, immunohistochemistry) PMID:24079595; (TS19, RNA in situ) PMID:16602821
- Inpp4b: (TS22, RNA in situ) PMID:14681479
- Dusp2: (TS19, RNA in situ) PMID:16602821
- Pitpnc1 (phosphatidylinositol transfer protein, cytoplasmic 1): (TS19, RNA in situ) PMID:16602821
- Fgb: (TS27, immunohistochemistry) PMID:9788960
- Mir24-2: (TS27, RT-PCR) PMID:21718763; (TS24, RT-PCR) PMID:21718763; 1 more
- Dars2 (aspartyl-tRNA synthetase 2 (mitochondrial)): (TS22, RNA in situ) PMID:14681479
- Ash2l: (TS19, RNA in situ) PMID:20059953
- Sorcs2: (TS20, RNA in situ) PMID:24715575
- Rtl4: (TS28, RT-PCR) PMID:26402067
- Gria3: (TS28, RT-PCR); (TS28, knock-in reporter)
- Mir17: (TS28, RT-PCR) PMID:21660949; (TS23, RT-PCR) PMID:21660949; 1 more
- Atp6v1e1: (TS22, RNA in situ) PMID:14681479
- Nudc: (TS21, immunohistochemistry) PMID:11734602; (TS22, RNA in situ) PMID:14681479
- Pde4a (phosphodiesterase 4A, cAMP specific): (TS22, RNA in situ) PMID:14681479
- Npy2r: (TS28, RNA in situ) PMID:9722158; (TS19, RNA in situ) PMID:16602821
- Tle1: (TS22, RNA in situ) PMID:8645603; (TS22, RNA in situ) PMID:14681479; 1 more
- Enpp2: (TS22, RNA in situ) PMID:14681479; (TS19, RNA in situ) PMID:16602821; 1 more
- Setd7: (TS22, RNA in situ) PMID:14681479
- Cp: (TS19, RNA in situ) PMID:16602821
- Kmt5c: (TS22, RNA in situ) PMID:14681479
- Ctnnd2: (TS20, RNA in situ) PMID:10753311; (TS19, RNA in situ) PMID:10753311; 1 more
- Ube2k: (TS22, RNA in situ) PMID:14681479
- Mbp: (TS19, RNA in situ) PMID:9736652; (TS19, RNA in situ) PMID:16602821; 3 more
- Nkx2-5: (TS22, RNA in situ) PMID:14681479
- Aspm: (TS15, RNA in situ) PMID:16798874; (TS26, RT-PCR) PMID:27798109; 11 more
- E2f5: (TS20, RNA in situ) PMID:21194568; (TS18, RNA in situ) PMID:21194568; 1 more
- Calcb: (TS22, RNA in situ) PMID:14681479; (TS25, RNA in situ) PMID:19062206
- Slc35c1: (TS22, RNA in situ) PMID:14681479
- Dkk1: (TS15, RNA in situ) PMID:10495270; (TS16, RNA in situ) PMID:10495270; 1 more
- Tshz2: (TS23, RNA in situ) PMID:35377797
- Flot1: (TS22, RNA in situ) PMID:14681479
- Dixdc1: (TS20, western) PMID:18629627; (TS21, western) PMID:18629627; 14 more
- Tsc2: (TS19, RNA in situ) PMID:16602821
- Grk5: (TS28, knock-in reporter)
- Prdm16: (TS24, RNA in situ) PMID:19050759; (TS20, RNA in situ) PMID:19050759; 1 more
- Cbx2: (TS21, RNA in situ) PMID:16786585; (TS26, RNA in situ) PMID:16786585
- Fabp3: (TS22, RNA in situ) PMID:14681479
- Kif15: (TS22, RNA in situ) PMID:14681479
- Cacnb1: (TS24, RT-PCR) PMID:20188150; (TS27, RT-PCR) PMID:20188150; 1 more
- mt-Nd5 (NADH dehydrogenase 5, mitochondrial): (TS19, RNA in situ) PMID:16602821
- Syt3: (TS22, RNA in situ) PMID:14681479
- Numbl (numb-like): (TS17, immunohistochemistry) PMID:11807037; (TS20, RNA in situ) PMID:9169836; 1 more
- Cpsf4l: (TS19, RNA in situ) PMID:16602821
- Mir3099 (microRNA 3099): (TS19, RNA in situ) PMID:21466694; (TS21, RNA in situ) PMID:21466694; 1 more
- Plpp3: (TS22, RNA in situ) PMID:14681479
- Adgrl1: (TS19, RNA in situ) PMID:16602821
- Jade1: (TS24, RT-PCR) PMID:15142957
- Ap1g1: (TS28, immunohistochemistry) PMID:11591131
- Cdkn1b (cyclin dependent kinase inhibitor 1B): (TS19, RNA in situ) PMID:16602821; (TS20, RNA in situ) PMID:23022035; 1 more
- Cacnb3 (calcium channel, voltage-dependent, beta 3 subunit): (TS24, RT-PCR) PMID:20188150; (TS28, RT-PCR) PMID:20188150; 1 more
- Marchf1 (membrane associated ring-CH-type finger 1): (TS22, RNA in situ) PMID:34321999
- Klk1b4: (TS19, RNA in situ) PMID:16602821
- Polr1a (polymerase (RNA) I polypeptide A): (TS22, RNA in situ) PMID:14681479
- Cstb: (TS22, RNA in situ) PMID:14681479
- Fgf1: (TS19, RNA in situ) PMID:16602821; (TS22, RNA in situ) PMID:14681479; 1 more
- Sema5b (sema domain, seven thrombospondin repeats (type 1 and type 1-like), transmembrane domain (TM) and short cytoplasmic domain, (semaphorin) 5B): (TS20, RNA in situ) PMID:8812066
- Atp5mc3: (TS22, RNA in situ) PMID:14681479; (TS22, RNA in situ) PMID:24165879
- Pigk: (TS22, RNA in situ) PMID:14681479
- Ctbp2: (TS20, knock-in reporter) PMID:12101226
- Cdh13: (TS22, RNA in situ) PMID:14681479
- Dvl1: (TS23, RNA in situ) PMID:21267068; (TS19, RNA in situ) PMID:16602821; 1 more
- Selenop: (TS23, RNA in situ) PMID:18956332; (TS17, RNA in situ) PMID:18956332; 2 more
- Cxcl12: (TS25, RNA in situ) PMID:15661637; (TS25, RNA in situ) PMID:11983855; 8 more
- Frem1: (TS28, RT-PCR) PMID:17462874
- Pole4: (TS22, RNA in situ) PMID:14681479
- Rxrg: (TS24, RT-PCR) PMID:15142957; (TS22, RNA in situ) PMID:14681479
- Adra1b: (TS19, RNA in situ) PMID:16602821
- Clmn: (TS23, RNA in situ) PMID:21267068
- Slc17a7: (TS17, RNA in situ) PMID:17651422; (TS19, immunohistochemistry) PMID:17651422; 1 more
- Sem1: (TS22, RNA in situ) PMID:24165879; (TS22, RNA in situ) PMID:14681479
- Hat1: (TS23, RNA in situ) PMID:21267068
- Prkca: (TS22, RNA in situ) PMID:14681479
- Hira: (TS19, RNA in situ) PMID:16602821; (TS28, RT-PCR) PMID:9063745; 2 more
- Cdh20: (TS22, RNA in situ) PMID:14681479
- Trp53inp1: (TS22, RNA in situ) PMID:14681479
- Nsg2: (TS22, RNA in situ) PMID:24165879
- Rgs2: (TS28, RT-PCR)
- Calm3: (TS22, RNA in situ) PMID:14681479
- Ier5: (TS19, RNA in situ) PMID:16602821
- Elavl2: (TS17, RNA in situ) PMID:20059953; (TS19, RNA in situ) PMID:16602821; 2 more
- Cdh2: (TS22, RNA in situ) PMID:14681479; (TS20, immunohistochemistry) PMID:9240562
- Eif3h: (TS19, RNA in situ) PMID:16602821
- Acad8: (TS22, RNA in situ) PMID:14681479
- Lpar2: (TS23, RNA in situ) PMID:21267068; (TS20, RT-PCR) PMID:20505096; 1 more
- Ppfia4: (TS19, RNA in situ) PMID:16602821
- Slc13a2: (TS22, RNA in situ) PMID:14681479
- Ccr7: (TS19, RNA in situ) PMID:16602821
- Atg4d: (TS19, RNA in situ) PMID:16602821
- Galnt5: (TS19, RNA in situ) PMID:16602821
- Bmerb1: (TS16, western) PMID:25099998
- Spi1: (TS22, RNA in situ) PMID:14681479
- Slc1a3: (TS28, RNA in situ) PMID:15085178; (TS24, RNA in situ) PMID:15509901; 3 more
- Ntsr1: (TS19, RNA in situ) PMID:16602821; (TS24, RT-PCR) PMID:15142957
- Carm1: (TS19, RNA in situ) PMID:20059953; (TS19, RNA in situ) PMID:16602821; 1 more
- Ppih: (TS19, RNA in situ) PMID:16602821
- Cacng6: (TS19, RNA in situ) PMID:16602821
- Cplx2: (TS28, northern) PMID:7635198
- Mtdh: (TS22, immunohistochemistry) PMID:20736086; (TS20, immunohistochemistry) PMID:20736086
- P2rx5: (TS19, immunohistochemistry) PMID:23271560
- Pde4dip: (TS22, RNA in situ) PMID:14681479
- Dio2: (TS22, RNA in situ) PMID:14681479
- Lrrc4c: (TS17, RNA in situ) PMID:18848646
- Ubc: (TS23, RT-PCR) PMID:20805681; (TS21, RT-PCR) PMID:20805681; 4 more
- Cmklr1: (TS19, RNA in situ) PMID:16602821
- Sox5: (TS23, knock-in reporter) PMID:11702786; (TS22, RNA in situ) PMID:14681479; 1 more

Identifier: EMAPA:16910
Parent terms: part of future forebrain; part of forebrain
Child terms with annotated genes: telencephalic vesicle (11); telencephalon floor plate (5); telencephalon lateral wall (3087); telencephalon roof plate (11); telencephalon mantle layer (800); telencephalon marginal layer (162); telencephalon ventricular layer (3087); lateral ventricle (451); cerebral cortex (7302); choroid invagination (434); corpus striatum (3260); telencephalon meninges (180); olfactory lobe (5178); temporal lobe (43); allocortex (4973); ganglionic eminence (1876); basal ganglia (2865); telencephalon septum (1389); hippocampus (4804); basal forebrain (548); hippocampal formation (4970); dentate gyrus primordium (21); prospective hippocampal fissure (3); telencephalon subventricular zone (1279); cerebral hemisphere (7315); cortical hem (101); rostral migratory stream (105); pallium (5258); subpallium (42); cortical antihem (13); telencephalon vascular element (33)
